Organism: Homo sapiens
Source: Enrichr library DepMap WG CRISPR Screens Sanger CellLines 2019
Set type: genes whose CRISPR knockout reduces the fitness of a cancer cell line
Resource: https://depmap.org/

Genes (995):
AARS2, AASDHPPT, ABCD3, ABHD17A, ACACA, ACLY, ACTR1A, ACTR3, ACTR8, ADAM21, ADAT2, ADAT3, ADH5, AFDN, AGPAT5, AHCYL1, AIFM1, AIRIM, AK2, AK3, AKTIP, ALG10B, ALG13, ALG6, AMBRA1,
ANKRD11, ANKRD36, ANKRD52, ANLN, AP1G1, AP1S2, AP2A1, AQP7, ARF6, ARHGEF7, ARID2, ARID4A, ARMC5, ARPC2, ASCC3, ASF1A, ASH2L, ASPHD2, ATAD5, ATL2, ATP13A1, ATP2B1, ATP2B4, ATP5F1B, ATP5F1C,
ATP5MC1, ATP5MGL, ATP5PB, ATP5PD, ATP5PO, ATPAF2, AURKAIP1, BAK1, BARD1, BAZ1B, BCAP29, BCS1L, BMF, BMP8B, BMPR1A, BNIP3, BOLA3, BRCA1, BRD7, BRI3, BRPF1, BTAF1, BTF3, C12orf75, C1D,
C9orf78, CAMLG, CAP1, CAPRIN1, CARS2, CCAR1, CCDC107, CCDC12, CCDC144A, CCDC144NL, CCDC174, CCDC25, CCDC77, CCDC86, CCNL1, CD86, CDIPT, CDK12, CDK2, CEACAM8, CENATAC, CENPH, CEP135, CEP192, CEP290,
CEP44, CEPT1, CFAP20, CFAP410, CFL1, CHCHD1, CHCHD3, CHD4, CHD8, CHMP5, CHORDC1, CHRNE, CKS2, CLASRP, CLCC1, CLUH, CMTR1, CNEP1R1, CNN2, CNOT1, CNOT2, CNOT9, CNTNAP3B, COA3, COA5,
COA6, COA7, COG2, COG3, COG6, COG8, COMMD3, COMMD4, COMMD5, COMMD6, COQ2, COQ3, COQ4, COQ5, COQ6, COQ7, COX10, COX11, COX14, COX15, COX16, COX18, COX4I1, COX5A, COX5B,
COX6B1, COX6C, COXFA4, CPSF4, CRIPT, CRLS1, CS, CSK, CSTF1, CTC1, CTU1, CUL1, CWC25, CXADR, CXCL2, CYC1, CYCS, DARS2, DCAF6, DCLRE1A, DCP2, DCPS, DCTN4, DDA1, DDX1,
DDX11, DDX28, DDX51, DDX55, DEFB105B, DEFB129, DGCR6L, DHPS, DHX30, DHX33, DHX35, DIS3, DLGAP5, DMAC1, DMAC2, DMRTC1, DMXL1, DNAAF10, DNAAF5, DNAJA1, DNAJC11, DNAJC19, DNAJC24, DNAJC6, DNAJC9,
DNLZ, DNMT1, DOHH, DOLK, DOLPP1, DPAGT1, DPCD, DPH1, DPH6, DPPA3, DPY30, DRD5, DROSHA, E4F1, EAF1, EAPP, EARS2, EBLN1, EBPL, ECSIT, EDC4, EEF1G, EIF2B1, EIF4G1, EIF4G2,
EIPR1, ELK1, ELOA, ELOF1, ELP2, ELP5, ELP6, EMC2, EMC3, EMC4, EMC6, EMC7, ENO1, EPC2, ERAL1, ERBB3, ERCC6L, ETFRF1, EXOC1, EXOC2, EXOC4, EXOC5, EXOC7, EXOC8, EXTL3,
EZR, F2R, F8A3, F9, FAM168A, FAM171B, FAM86C1P, FAM91A1, FAR2, FARS2, FASTKD5, FBXL12, FBXW10B, FBXW7, FCHO2, FDPS, FDX1, FDXR, FECH, FEN1, FERMT2, FIBCD1, FIG4, FKBP8, FKBPL,
FNTB, FOXRED1, FTSJ3, FUBP1, FXN, GABPB1, GADD45GIP1, GAGE12H, GAPDH, GATAD1, GATB, GEMIN2, GET3, GET4, GFER, GFM1, GFM2, GGT1, GIGYF2, GLE1, GLI1, GLMN, GLRX3, GLRX5, GLTP,
GNA12, GNA13, GNB1L, GOLT1B, GOT2, GPATCH1, GPHRA, GPHRB, GPI, GPX4, GRSF1, GSK3B, GSTA5, GTF2H2, GTF2H3, GTF2H4, GTF2IRD2, GTF2IRD2B, GTF3C3, GTF3C4, GTF3C5, GTPBP10, GTPBP3, GTPBP8, GYPE,
GZMH, H2AB1, H2AC12, H2AC19, H2AC20, H2AC4, H3-3B, H3C15, HARS2, HCCS, HEATR3, HEMK2, HEPN1, HIBCH, HIGD1A, HIGD2A, HIKESHI, HIRA, HMGB3, HMHB1, HNRNPA2B1, HNRNPCL1, HNRNPM, HORMAD1, HPR,
HSBP1, HSCB, HSD17B10, HSD17B12, HSP90AB1, HSP90B1, HSPD1, HTT, HUS1, HYOU1, IBA57, ICE2, IDI1, IER3IP1, IFNL2, IGF1R, IGF2BP2, IGLON5, IL12A, IL21R, ILK, IMMT, IMPDH2, ING3, INHBE,
INO80B, INTS10, INTS13, INTS14, INTS15, IPO4, IPO7, IPO9, ISCA1, ISCA2, ITGAV, ITGB5, ITM2B, ITPK1, KANSL1, KAT5, KATNB1, KDM1A, KDM5B, KDM8, KDSR, KIF14, KIF20A, KLRC2, KMT5B,
KNTC1, KRABD4, KRT14, KRT86, KRTAP13-2, KRTAP4-6, KRTAP4-8, KRTAP5-3, KRTAP5-8, KTI12, KXD1, LAGE3, LAMTOR2, LARP1B, LARS2, LCE2B, LCE3C, LCE5A, LDB1, LENG8, LETMD1, LGALS9, LIG1, LIG3, LIMD2,
LIMS1, LIN54, LLPH, LRPPRC, LSM10, LSM14A, LYRM2, LYRM7, MAGEA2, MARS2, MBTPS1, MBTPS2, MCAT, MCL1, MCMBP, MCOLN3, MCTS1, MECR, MED1, MED16, MED19, MED23, MED24, MED25, MED26,
MED29, MED8, MESD, METAP1, METAP2, METTL15, METTL17, METTL18, MICOS10, MIIP, MIPEP, MIS18A, MIS18BP1, MMGT1, MMS19, MNAT1, MPV17L2, MRE11, MRM2, MRM3, MRPL10, MRPL11, MRPL13, MRPL14, MRPL15,
MRPL16, MRPL17, MRPL19, MRPL2, MRPL20, MRPL21, MRPL22, MRPL23, MRPL24, MRPL27, MRPL28, MRPL3, MRPL30, MRPL32, MRPL35, MRPL37, MRPL38, MRPL39, MRPL4, MRPL40, MRPL41, MRPL42, MRPL43, MRPL44, MRPL45,
MRPL46, MRPL47, MRPL48, MRPL49, MRPL50, MRPL52, MRPL53, MRPL54, MRPL55, MRPL58, MRPL9, MRPS11, MRPS12, MRPS16, MRPS17, MRPS18A, MRPS18B, MRPS18C, MRPS2, MRPS22, MRPS23, MRPS24, MRPS25, MRPS26, MRPS27,
MRPS28, MRPS30, MRPS31, MRPS33, MRPS34, MRPS35, MRPS5, MRPS6, MRPS7, MRPS9, MST1, MSTO1, MT1A, MT1H, MTERF1, MTFMT, MTG1, MTG2, MTIF2, MTO1, MTPAP, MTRF1L, MVD, MYBL2, MYCN,
MYL12A, MYRF, NAA25, NAA35, NAA38, NAE1, NAMPT, NARS2, NASP, NBAS, NCF1, NCKAP1, NCSTN, NDC1, NDE1, NDOR1, NDUFA1, NDUFA10, NDUFA11, NDUFA13, NDUFA3, NDUFA5, NDUFA6, NDUFA8, NDUFA9,
NDUFAB1, NDUFAF1, NDUFAF3, NDUFAF5, NDUFAF6, NDUFAF7, NDUFAF8, NDUFB1, NDUFB2, NDUFB4, NDUFB5, NDUFB6, NDUFB7, NDUFB8, NDUFC1, NDUFC2, NDUFS1, NDUFS2, NDUFS3, NDUFS5, NDUFS7, NDUFS8, NDUFV1, NDUFV2, NEFM,
NEK1, NFE2L3, NFRKB, NFU1, NGRN, NHLRC2, NME6, NMNAT1, NMT1, NOA1, NOC3L, NOC4L, NOL4L, NOP53, NOP9, NOSIP, NPHP3, NR2C2AP, NRAS, NRDC, NSMCE1, NSMCE2, NSMCE3, NSUN4, NUBPL,
NUDCD3, NUP35, NUTM2F, NXF2, NXT1, OIP5, OLA1, ORC2, ORC5, OSBP, OSTC, OTUD5, OXA1L, OXSM, P2RY10, P4HA2, PA2G4, PAF1, PAPOLA, PARD6B, PARL, PARN, PARS2, PARVA, PBX1,
PCDHB7, PDCD5, PDCL, PDE12, PDSS1, PDSS2, PET117, PGAM1, PGBD3, PGLS, PGS1, PHC1, PHF12, PIH1D1, PIK3C3, PIK3R4, PIP5K1A, PITRM1, PKN2, PLAC9, PNISR, PNKP, POLE3, POLE4, POLG,
POLR1D, POLR1E, POLR2M, POLR3G, POLRMT, POU2F1, PPA2, PPAN-P2RY11, PPAT, PPCS, PPIE, PPIL1, PPP1R15B, PPP4R2, PPP5C, PPT2, PRAC1, PRAMEF22, PRB1, PRDM10, PRKCI, PRKRIP1, PRP4K, PRPF39, PRR23D1,
PRRC2A, PSG5, PSMC5, PSMD8, PSMG2, PSTK, PTBP1, PTCD3, PTDSS1, PTK2, PTMS, PTP4A1, PTPA, PTPMT1, PUM3, PYURF, RAB18, RAB1B, RAB28, RAD50, RAD51D, RAD9A, RAD9B, RALGAPA1, RANBP1,
RAP1B, RAPGEF1, RARS2, RASA2, RBFA, RCC1L, REP15, REV3L, REXO2, RFC1, RFPL4AL1, RGPD2, RHBDF1, RHOA, RIC8A, RIMBP3B, RMI1, RMI2, RMND1, RNASEH1, RNASEH2A, RNF103-CHMP3, RNF168, RNF8, ROMO1,
RPN2, RPRD1B, RPS19BP1, RPS6KB1, RPUSD4, RRAGA, RRP36, RSU1, RTCB, RTEL1, RTRAF, RTTN, S100A14, SAFB, SARS2, SART1, SASS6, SCAP, SCGB1C1, SCO2, SCYL1, SEC61B, SEC63, SEPHS1, SEPHS2,
SEPSECS, SERBP1, SETD1B, SETD5, SFSWAP, SHQ1, SIGLEC11, SKP2, SLC25A26, SLC25A28, SLC25A5, SLC25A51, SLC30A9, SLC31A1, SLC35B4, SLF1, SLIRP, SLK, SMARCA4, SMS, SNIP1, SNRNP48, SNRPA, SNRPC, SOD2,
SOX11, SPICE1, SPIN2A, SPMIP10, SPRR1B, SPRR2G, SPTLC2, SRD5A3, SREK1, SRP14, SRP72, SRPRB, SRRD, SRSF6, SSBP1, SSBP3, SSX3, STARD7, STIL, STN1, STRIP1, STT3A, STX5, SUCLA2, SUMO1,
SUPT3H, SUPT4H1, SURF4, SVBP, TACC3, TADA1, TAF11, TAF13, TAF2, TAF8, TAFAZZIN, TAMM41, TARS2, TAS2R10, TBC1D31, TBP, TCEA1, TCEAL7, TCEAL9, TCERG1, TEDC2, TEFM, TELO2, TEN1, TFAM,
TFB1M, TFB2M, THAP11, THG1L, THUMPD2, TIGD4, TIMM22, TIMM23, TIMM29, TIMM50, TIMMDC1, TIPRL, TKT, TLK2, TMEFF1, TMEM126B, TMEM167A, TMEM236, TMEM242, TMEM258, TMEM69, TNS3, TOE1, TOMM20, TOMM20L,
TOMM70, TPI1, TPRKB, TRA2B, TRAPPC13, TRIM28, TRIM37, TRIM49, TRMT10C, TRMT6, TRMT61A, TRNAU1AP, TRUB2, TSEN15, TSEN2, TSEN34, TSEN54, TSFM, TSLIG3B, TTC4, TTF1, TTF2, TUBB2B, TUBE1, TUBG2,
TUFM, TVP23C-CDRT4, TWNK, TXN2, TXNRD1, UBA3, UBA6, UBC, UBE2N, UBE2S, UBQLN4, UBR5, UGT2B15, UPK3BL1, UQCC3, UQCR10, UQCRB, UQCRC1, UQCRC2, UQCRH, UQCRQ, UROD, UROS, USP1, USP14,
USP34, USP36, USP7, USP8, USP9X, UTP23, VCL, VCX, VEZF1, VEZT, VHL, VMA12, VMA21, VMA22, VPS13D, VPS16, VPS29, VPS35, VPS37A, VPS50, VPS52, VRK1, VTI1B, WAC, WARS2,
WBP1, WBP4, WDR24, WDR46, WDR55, WDR7, WDR74, WDR83, WRAP73, XAGE3, XPNPEP3, XPO5, XRCC2, XRCC3, XRCC4, XRN1, YAP1, YARS2, YEATS4, YIPF5, YLPM1, YME1L1, YWHAZ, YY1, ZBTB2,
ZC3H13, ZC3H4, ZCRB1, ZFC3H1, ZMAT2, ZMAT5, ZNF212, ZNF236, ZNF285, ZNF431, ZNF443, ZNF468, ZNF479, ZNF593, ZNF705D, ZNF98, ZNHIT3, ZNHIT6, ZRANB2, ZWILCH

Gene set: SJNB-7
